Organism: Homo sapiens
Source: Probes & Drugs

Targets (14):
- HRH1 (histamine receptor H1): biochemical pActivity 5.96
- KCNE1 (potassium voltage-gated channel subfamily E regulatory subunit 1): cellular pActivity 4.3
- HTR3B (5-hydroxytryptamine receptor 3B): biochemical pActivity 10.4; cellular pActivity 9.4
- ADRA2C (adrenoceptor alpha 2C): biochemical pActivity 5.4
- SCN5A (sodium voltage-gated channel alpha subunit 5): biochemical pActivity 4.7; cellular pActivity 4.7
- CHRNA4 (cholinergic receptor nicotinic alpha 4 subunit): biochemical pActivity 4.41
- HTR3A (5-hydroxytryptamine receptor 3A): biochemical pActivity 10.4; cellular pActivity 9.4
- KCNH2 (potassium voltage-gated channel subfamily H member 2): biochemical pActivity 5.88; cellular pActivity 5.4
- KCNQ1 (potassium voltage-gated channel subfamily Q member 1): cellular pActivity 4.3
- SLC6A4 (solute carrier family 6 member 4): biochemical pActivity 5.62
- ADRA1A (adrenoceptor alpha 1A): cellular pActivity 4.54
- DRD3 (dopamine receptor D3): biochemical pActivity 4.54
- CHRM3 (cholinergic receptor muscarinic 3): biochemical pActivity 4.55
- ADRA2A (adrenoceptor alpha 2A): cellular pActivity 4.6

Compound: palonosetron
